Organism: Homo sapiens
Source: ChEA3 tissue library, skin
Content: genes co-expressed with the factor in samples of this tissue

Co-expressed genes (300):
BCL11B, ZNF273, GATM, AADACL2, PDCD4, PCMTD1, SH3BP2, HIPK1, FBXW7, ID4, RNF149, HAL, MPP7, AXIN2, CPEB2, OTUD1, AC025335.1, CLDN8, MAFB, OTUD7A, PPP4R3A, SIAH1, KMT2E, NAB1, CD1A,
GLTP, ITM2B, LRRC1, P2RY1, FAM135A, NEBL, TPRG1, VPS36, CLEC2A, TFAP2C, PLEKHF2, BTC, P2RY14, CLCN3, ZC2HC1A, CH507-9B2.9, PHYHIPL, TRA2A, TET3, N4BP2L1, RMND5A, RAB14, CD1E, RP11-569G9.7, TNFRSF19,
CD9, YPEL2, SLC28A3, NPY1R, NMNAT3, MAP3K1, ARAP2, H3-3A, HECA, RP11-35D5.4, CLINT1, CCDC152, ENDOU, PPP1R2, GAN, CLPX, PLEKHA1, ARHGEF35, GIPC2, AFTPH, MAP4K5, KLF5, KLRF2, RAB6A, RAB3D,
GCH1, ANKRD46, TMPRSS11GP, YTHDC1, AFF1, MKRN1, NAP1L2, TANC1, BCL11A, PANK1, ETV3, PERP, MBTD1, RORA, GLCCI1, SPAG16, LRATD1, GRHL2, XK, BPIFC, DLG2, EGLN1, CA13, CTNNBIP1, SLC15A1,
KIF21A, USP6, NPTN, GRIP1, CPEB3, C11orf71, PLA2G4D, TNFRSF13C, SLC22A3, SLC19A2, RTN1, KLF8, RAB1A, TMEM168, KRT77, ZBTB18, TMEM65, ARGLU1, L3MBTL4, NIPAL1, ZBTB43, CDC37L1, PIK3C2B, ANGPTL5, PROM2,
CNTNAP3B, PPP1R14C, ZFAND6, POLR2M, BMP7, LRIT2, NECTIN4, CDC42SE2, IL33, PCDHB4, WIF1, MRFAP1L1, MYB, H3-3B, SLC49A4, RERGL, CLEC5A, TUFT1, NDFIP2, RAB11A, MYLK4, TUSC1, CTD-2287O16.1, MEAF6, GJA1,
TRIT1, KDM2B, ELMOD1, EPPK1, ELOVL7, DSG1, LDLRAD3, LGALSL, MAT2B, DAPL1, SH3D19, GPBP1L1, PREPL, SRSF2, ARL5A, AQP3, UNC5CL, PPM1L, FGFR2, TSPAN13, YTHDF2, ITM2A, MPZL3, TIAM1, SHTN1,
IQANK1, RETREG1, ANKRD62P1, LSM14A, HYCC2, RIOX2, ZNRF2, FOXQ1, KLF11, CDX4, STK24, CSF2RB, HOMER2, ANO1, UBE4B, ALG13, CNTD1, SERPINB13, PPM1B, NHLH2, FBXO3, SMIM14, EGR3, SLC22A5, ATAD2B,
REEP1, PTGDR, HOPX, FAM153A, FAM13C, TMEM9B, SS18L1, ITPRID2, EPS15, NCCRP1, RALA, C5orf46, GABARAPL2, APCDD1, FAM153B, YTHDC2, BTBD16, ACADL, GTF2IP1, KL, PCMTD2, IL22RA2, PCF11, MBNL2, OARD1,
CSTA, MREG, SPRY1, BCL6, OR7E28P, BRWD3, GNAI1, NDUFA5, ZC3H11A, LY75, PARD6G, PPP6C, CLDN16, TTC32, SRRM1, MTHFD2L, CCL14, PRRC1, CHPT1, DLG5, SMPDL3A, LRIG2, GLB1L3, MMD, MAL2,
ABLIM1, PROS1, UVSSA, ZNF711, RCOR3, WNT16, PCYT1A, HOOK3, NFIB, ABI1, RPL23, NMU, SMARCA2, RAB40B, ZRANB2, CTD-2290C23.1, RUNDC3B, CUL4A, TULP4, SH3RF2, SRGAP2C, GALNT1, RAB10, TTC22, FAM76B,
CCL15-CCL14, GAS1, MYO6, GCA, ARHGAP12, KIF13A, ARPIN, HLF, XG, REST, XCR1, GRAMD1C, MTATP6P26, CLEC2B, ATP7A, AC005351.1, NFIA, LONRF1, PSMD5, CMPK1, IKZF5, FEM1B, RALYL, DOCK9, RABL2A

Transcription factor: MAF (MAF bZIP transcription factor)
